Transcription factor: STN1 (STN1 subunit of CST complex)
Species: Homo sapiens
Database: TFLink, small- and large-scale evidence

Targets (8):
ACD, ARF3, CUEDC2, DR1, PARD6A, PPIA, RAN, ST6GALNAC6
